MP_INCREASED_CARBON_DIOXIDE_PRODUCTION
Mus musculus, MSigDB 2026.2.Mm, Mammalian Phenotype Ontology

increase in the rate at which carbon dioxide leaves the blood and enters the alveolar gas

Exact source: MP:0008963

Members (37):
- Adam29 (a disintegrin and metallopeptidase domain 29)
- Adck2 (aarF domain containing kinase 2)
- Adgra1 (adhesion G protein-coupled receptor A1)
- Adipoq (adiponectin, C1Q and collagen domain containing)
- Agpat2 (1-acylglycerol-3-phosphate O-acyltransferase 2)
- Akap9 (A kinase anchor protein 9)
- Akt1 (Akt serine/threonine kinase 1)
- Alkal2 (ALK and LTK ligand 2)
- Arv1 (ARV1 homolog, fatty acid homeostasis modulator)
- C1qtnf2 (C1q and tumor necrosis factor related protein 2)
- Ccny (cyclin Y)
- Chd7 (chromodomain helicase DNA binding protein 7)
- Clstn3 (calsyntenin 3)
- Eprs1 (glutamyl-prolyl-tRNA synthetase 1)
- Fto (FTO alpha-ketoglutarate dependent dioxygenase)
- Gnas (GNAS complex locus)
- Gpat3 (glycerol-3-phosphate acyltransferase 3)
- Gpr50 (G-protein-coupled receptor 50)
- Hba-a1 (hemoglobin alpha, adult chain 1)
- Hif1an (hypoxia-inducible factor 1, alpha subunit inhibitor)
- Immt (inner membrane protein, mitochondrial)
- Ins2 (insulin II)
- Mark4 (MAP/microtubule affinity regulating kinase 4)
- Ncoa3 (nuclear receptor coactivator 3)
- Nr2c2 (nuclear receptor subfamily 2, group C, member 2)
- Nsun2 (NOL1/NOP2/Sun domain family member 2)
- Opn3 (opsin 3)
- Ppp1r3g (protein phosphatase 1, regulatory subunit 3G)
- Rad18 (RAD18 E3 ubiquitin protein ligase)
- Rps6kb1 (ribosomal protein S6 kinase B1)
- Samd4 (sterile alpha motif domain containing 4)
- Slc13a5 (solute carrier family 13 (sodium-dependent citrate transporter), member 5)
- Slurp1 (secreted Ly6/Plaur domain containing 1)
- Smad2 (SMAD family member 2)
- Timp3 (tissue inhibitor of metalloproteinase 3)
- Twnk (twinkle mtDNA helicase)
- Zfp217 (zinc finger protein 217)
